RNA polyadenylation (GO:0043631)
Caenorhabditis elegans, WormEnrichr library GO Biological Process AutoRIF

Set type: genes linked to the term through PubMed papers that mention both

Genes (77):
adr-2 AH9.1 alg-1 C25G6.3 ccf-1 cdk-1 cgh-1 cpb-1 cpb-3 cpr-5 cpsf-4 crt-1 cyn-9 daf-4 daf-7 daz-1 der-2 dlk-1 egg-1 eng-1 F15E6.3 F46C5.9 fbf-2 fem-3 fipp-1
fog-1 gld-1 gld-2 gld-3 gld-4 gpd-1 gpd-2 gpd-3 gpd-4 hsp-16.2 hsp-16.41 hsp-16.49 hsp-75 K02D10.1 K07C5.2 lin-14 lin-41 mab-3 meg-1 mes-6 mrpl-36 myo-3 ndus-8 neg-1 nhl-2
oma-1 oma-2 pab-1 pfs-2 pie-1 pos-1 prom-1 pup-2 R151.10 R151.8 rbpl-1 rnp-8 ser-2 ser-5 skn-1 spn-4 ssup-72 suf-1 sup-12 sydn-1 tra-2 unc-4 unc-44 unc-54 unc-60
unc-76 vig-1
